galactose transmembrane transporter activity
Bos taurus, Gene Ontology annotations

Enables the transfer of galactose from one side of a membrane to the other. D-galactose is widely distributed in combined form in plants, animals and microorganisms as a constituent of oligo- and polysaccharides; it also occurs in galactolipids and as its glucoside in lactose and melibiose.

Identifier: GO:0005354
Parent terms: is a hexose transmembrane transporter activity
Child terms with annotated genes: galactose:sodium symporter activity (1)
Aspect: molecular function
Evidence codes: ISS sequence or structural similarity

Genes annotated directly (2):
- SLC2A2 (solute carrier family 2 member 2): enables, ISS
- SLC2A3 (solute carrier family 2 member 3): enables, ISS

Further genes annotated to more specific terms (1):
SLC5A1
